Organism: Mus musculus
Source: miEAA, miRTarBase mature

microRNAs (2):
- mmu-miR-9-5p
- mmu-miR-190a-5p

microRNA set: Dnajc14
